# 9,10-phenanthrenequinone

Organism: Homo sapiens
Source: Harmonizome dataset CTD Gene-Chemical Interactions
Set type: chemical
Association: gene-chemical associations by manual literature curation
Measurement: association by literature curation

Genes (18):
AKR1A1, AKR1B1, AKR1B10, AKR1C1, AKR1C2, AKR1C3, AKR1C4, AKR7A2, AKR7A3, CASP3, CBR1, CBR3, DHRS7, HMOX1, MMP2, NQO1, SOD1, TOP2A

Link: http://ctdbase.org/detail.go?type=chem&acc=C005399
